Relations of Homo sapiens SNRPGP15 in curated interaction databases, through Pathway Commons

SNRPGP15 interacts with ACIN1 (BioGRID) [PMID 22939629]; AKAP7 (IntAct) [PMID 28514442]; AQR (IntAct) [PMID 28514442]; BMI1 (IntAct) [PMID 34316702]; BTF3 (BioGRID) [PMID 33644029]; CCDC12 (IntAct) [PMID 28514442]; CD2BP2 (IntAct) [PMID 28514442]; CDC40 (IntAct) [PMID 28514442]; CENATAC (IntAct) [PMID 28514442]; CHMP4C (BioGRID) [PMID 31586073]; CIT (BioGRID) [PMID 31586073]; CLNS1A (IntAct) [PMID 28514442]; CMTR2 (IntAct) [PMID 28514442]; COQ2 (IntAct) [PMID 29128334]; COX15 (IntAct) [PMID 29128334]; CRNKL1 (IntAct) [PMID 28514442]; CWF19L2 (IntAct) [PMID 28514442]; DDRGK1 (BioGRID) [PMID 32807901]; DDX20 (IntAct) [PMID 28514442]; DDX23 (IntAct) [PMID 28514442]; DHX35 (IntAct) [PMID 28514442]; DLST (IntAct) [PMID 29128334]; DNM1L (IntAct) [PMID 29128334]; EFTUD2 (IntAct) [PMID 28514442]; ESR2 (BioGRID) [PMID 29509190].
SNRPGP15 interacts with ESS2 (IntAct) [PMID 28514442]; FOXA1 (BioGRID) [PMID 27926873]; GEMIN2 (IntAct) [PMID 28514442]; GEMIN4 (IntAct) [PMID 28514442]; GEMIN5 (IntAct) [PMID 28514442]; GEMIN6 (IntAct) [PMID 28514442]; GEMIN8 (IntAct) [PMID 28514442]; GPATCH1 (IntAct) [PMID 28514442]; GPATCH11 (IntAct) [PMID 28514442]; HTATSF1 (IntAct) [PMID 28514442]; ISY1 (IntAct) [PMID 28514442]; LARP7 (BioGRID) [PMID 29845934]; LSM10 (IntAct) [PMID 28514442]; LSM11 (IntAct) [PMID 28514442]; M6PR (BioGRID) [PMID 22939629]; MEPCE (IntAct) [PMID 28514442]; MST1R (IntAct/BioGRID) [PMID 35384245]; NR2C2 (BioGRID) [PMID 30463901]; NUDCD2 (BioGRID) [PMID 32665550]; OBSL1 (BioGRID) [PMID 24711643]; PAK4 (IntAct) [PMID 29100370]; PAXBP1 (IntAct) [PMID 28514442]; PDCD7 (IntAct) [PMID 28514442]; PIAS1 (BioGRID) [PMID 34537242]; PPIE (IntAct) [PMID 28514442].
SNRPGP15 interacts with PRKRIP1 (IntAct) [PMID 28514442]; PRPF3 (IntAct) [PMID 28514442]; PRPF31 (IntAct) [PMID 28514442]; PRPF4 (IntAct) [PMID 28514442]; PRPF6 (IntAct) [PMID 28514442]; PRPF8 (IntAct) [PMID 28514442]; RAF1 (BioGRID) [PMID 36244648]; RBM22 (IntAct) [PMID 28514442]; RBM42 (IntAct) [PMID 28514442]; RECQL4 (BioGRID) [PMID 29229926]; RNPC3 (IntAct) [PMID 28514442]; RSRC1 (IntAct) [PMID 28514442]; SART1 (IntAct) [PMID 28514442]; SART3 (IntAct) [PMID 28514442]; SCYL1 (IntAct/BioGRID) [PMID 32707033]; SF3A1 (IntAct) [PMID 28514442]; SF3A3 (IntAct) [PMID 28514442]; SF3B1 (IntAct) [PMID 28514442]; SF3B2 (IntAct) [PMID 28514442]; SF3B4 (IntAct) [PMID 28514442]; SF3B6 (IntAct) [PMID 28514442]; SLC4A1AP (IntAct) [PMID 28514442]; SMN1 (IntAct) [PMID 28514442]; SMN2 (IntAct) [PMID 28514442]; SNRNP200 (IntAct) [PMID 28514442].
SNRPGP15 interacts with SNRNP27 (IntAct) [PMID 28514442]; SNRNP35 (IntAct) [PMID 28514442]; SNRNP48 (IntAct) [PMID 28514442]; SNRNP70 (IntAct) [PMID 28514442]; SNRPA (IntAct) [PMID 28514442]; SNRPA1 (IntAct) [PMID 28514442]; SNRPB (IntAct) [PMID 28514442]; SNRPB2 (IntAct/BioGRID) [PMID 22939629, 28514442]; SNRPC (IntAct/BioGRID) [PMID 28514442, 33961781]; SNRPD1 (IntAct) [PMID 28514442]; SNRPD2 (IntAct) [PMID 28514442]; SNRPD3 (IntAct) [PMID 28514442]; SNRPE (IntAct/BioGRID) [PMID 28514442, 33961781]; SNRPF (IntAct/BioGRID) [PMID 28514442, 33961781]; SNRPN (IntAct) [PMID 28514442]; SNW1 (IntAct) [PMID 28514442]; SOAT1 (IntAct) [PMID 29128334]; SRPK1 (IntAct/BioGRID) [PMID 32707033]; SRPK2 (IntAct/BioGRID) [PMID 32707033]; SRPK3 (IntAct/BioGRID) [PMID 32707033]; SYF2 (IntAct) [PMID 28514442]; TFIP11 (IntAct) [PMID 28514442]; TGS1 (IntAct) [PMID 28514442]; TOE1 (IntAct) [PMID 28514442]; TOP1 (IntAct) [PMID 28514442].
SNRPGP15 interacts with TRIM67 (BioGRID) [PMID 36215168]; TSSC4 (IntAct) [PMID 28514442]; TUT1 (IntAct) [PMID 28514442]; TXNL4A (IntAct) [PMID 28514442]; UFL1 (BioGRID) [PMID 32807901]; VDAC1 (IntAct) [PMID 29128334]; WDR5 (BioGRID) [PMID 33022573]; WDR83 (IntAct) [PMID 28514442]; XAB2 (IntAct) [PMID 28514442]; ZGPAT (IntAct) [PMID 28514442]; ZMAT5 (IntAct) [PMID 28514442]; ZRSR2 (IntAct) [PMID 28514442].